Compound: PD134846
Species: Homo sapiens
Database: Probes & Drugs

Targets (5):
- F10 (coagulation factor X): covalent
- PLG (plasminogen): biochemical pActivity 4.89
- PLAU (plasminogen activator, urokinase): covalent; biochemical pActivity 8.51
- F2 (coagulation factor II, thrombin): biochemical pActivity 4.77
- PLAT (plasminogen activator, tissue type): biochemical pActivity 4.64
